histone pre-mRNA stem-loop binding
Bos taurus, Gene Ontology annotations

Binding to a conserved stem-loop structure found in histone pre-mRNAs.

Identifier: GO:0071207
Parent terms: is a pre-mRNA binding
Aspect: molecular function
Evidence codes: IBA biological aspect of ancestor

Genes annotated directly (1):
- SLBP (stem-loop histone mRNA binding protein): enables, IBA
